microRNA set: Rheumatic Myocarditis
Species: Homo sapiens
Database: miEAA, HMDD precursor

microRNAs (1):
- hsa-mir-223
